Organism: Rattus norvegicus
Source: Gene Ontology annotations
Aspect: biological process
Evidence codes: IBA biological aspect of ancestor; IDA direct assay; IEA electronic annotation; ISO sequence orthology; ISS sequence or structural similarity

Genes annotated directly (8):
- Anxa2 (annexin A2): involved in, IBA; ISO
- Eno1 (enolase 1): involved in, ISO
- F12 (coagulation factor XII): involved in, ISO
- Hpn (hepsin): involved in, ISS; ISO
- Meltf (melanotransferrin): involved in, IEA; ISO
- Plgrkt (plasminogen receptor with a C-terminal lysine): acts upstream of or within, ISO | involved in, IEA; IBA
- Ruvbl1 (RuvB-like AAA ATPase 1): involved in, IDA PMID:11027681
- S100a10 (S100 calcium binding protein A10): involved in, ISO

GO term: positive regulation of plasminogen activation
Any process that increases the rate, frequency or extent of plasminogen activation. Plasminogen activation is the process in which plasminogen is processed to plasmin.
Identifier: GO:0010756
Parent terms: is a regulation of plasminogen activation; is a positive regulation of protein processing
Regulates: positively regulates plasminogen activation
